CTCF_MCF-7_hg19_6 (part 3 of 3)
Homo sapiens, Harmonizome dataset ENCODE Transcription Factor Binding Site Profiles

Set type: transcription factor binding site profile
Association: gene-transcription factor binding site profile associations by binding of transcription factor near transcription start site of gene in cell line
Measurement: transcription factor DNA-binding by ChIP-seq

Genes, continued:
MIR223, SLC24A3, IGF2BP2, E2F2, EGFEM1P, PIPOX, AGBL3, IFI27L2, LAMTOR1, ZNF429, ADM, HOOK2, MIPOL1, NOPCHAP1, LOC150935, WAPL, SOAT1, ORAI1, RPL35, MIR663A, SNW1, GATAD1, UPK3B, LIN7C, MIR4683,
PMPCB, RGPD5, RSPO2, CCDC63, POLG2, SLC35E2B, SPACDR, LINC02716, CXCL12, DUSP13B, EPN3, CEBPE, SLC23A2, ARSB, USPL1, LOC284648, GLRA1, TRIM29, CDC27, GPATCH4, ATXN7L3, SEMA4B, THSD7A, BMPR2, HARBI1,
INKA1, ELFN2, NIT1, RRS1, LBX2, PRDM5, REEP5, FBXO34, PPP1R9B, SRRM1, CALHM6, PNPLA6, RPL28, EHD1, CIART, TEX14, MC3R, HCRTR1, PLXNB3, DNASE1L3, ADGRA3, WNT9B, RASIP1, SPAG4, CATSPERG,
PSMD1, ISG20L2, TTPAL, PARP1, KRTAP10-5, ERCC5, C1QC, EGR4, BDNF, PRIMA1, SEMA5A, DTD2, ANKRD18DP, ZNF620, ANKRD46, FRY, RASEF, SFXN2, CCDC85C, SIGLECL1, GSE1, MIR3124, METTL25, ARAP1, SLC1A4,
TBX1, PIGO, CEMIP2, CALCRL, CMTM4, PSTPIP2, NT5E, OR4N4, SPATA17, RAET1E, CA14, TRIM33, CLSTN1, PPP2R5A, EYA3, NTS, ALAD, ARHGEF3, MCHR1, TCP11, PTMS, LOC286190, SULF2, ZNF79, ATN1,
C15orf61, RHOBTB3, HAS3, PAFAH1B1, VEGFA, NIBAN2, MIR541, CRBN, CAB39L, H3-5, WNT1, RBM17, ST3GAL5, TMEM51-AS1, RCOR1, PNPLA7, ATP5MC2, KLF1, POFUT1, TPD52L2, PPM1G, NCF4, HMGN4, RPL10A, RPS14,
NUAK2, TUT7, OTULIN, POLR2J3, MED17, LOC91450, ARHGDIA, SAA2, NOL3, FSBP, TBC1D9, NRCAM, DNMT3B, IL27, LCN2, CDV3, SLC9A4, LASP1, KCNJ2, ARL6IP1, SLC20A1, CIMIP5, ENO1-AS1, RSPH3, FDX1,
GTSE1-DT, BCL2, CARMIL2, GRIN3B, MIR4757, CCNI2, MIR4767, CASP10, ATMIN, EHD4, EPHA10, KHDC1, SPSB2, AAAS, CDK5RAP1, KDM7A, NUFIP1, SRSF10, SNX19, PRICKLE2, PPL, SNORA17A, SERTAD2, BOD1L1, JAML,
ACYP1, ZNF706, SDHC, WWOX, TEDDM1, SRRM3, ZNRF2, BRAP, VWCE, SUGCT, PTPRF, CIAO2A, ARAF, VPS36, LRRC3, TCN2, RAB13, FERMT3, HECW2, EFHD1, TDG, SCN2A, SLC25A29, CNNM1, XKR8,
IPO9, STIM2, TMEM127, TTC7A, TMEM266, ADRA2C, ULBP3, CRPPA, IDS, MIR4254, AMPD3, FLJ42627, KYNU, IRAK2, MDC1, MAP3K20, SDK1, LOC730101, FMO5, MTMR4, METAP1D, ZNF692, SIPA1L3, OLFML3, SLC6A17,
PAK6, MDS2, EIF2D, ZSCAN10, POU2F1, HTR1E, RTN4R, KPNA3, TIPE2, LPIN3, TMEM150C, PHF7, GPR150, CLGN, PPP1R26, LOC440700, WDR18, MIR1181, TENT5A, SFMBT1, RPL30, TCAM1P, LEPR, LACTB, ASTN2,
MIR22, RGCC, AHCYL1, KCNN2, WDR45, NEURL2, FLJ41941, MYLK-AS1, NPAS2, KDF1, KRT82, RPS3A, PMCHL1, LOC728743, IFNB1, FUT8, RHOC, LOC284294, ULK3, KCND2, PRICKLE3, OTUD4, EHBP1L1, STX2, RMRP,
UBL7, BRD7, GCFC2, AHSG, CYP4V2, LINC01550, PDGFC, NOXA1, NUDCD2, PRPF4, PCNA, DENR, MS4A15, SNAR-F, ZC2HC1A, CEP104, COIL, FKBP1A-SDCBP2, MYG1, VLDLR, PCDHB4, ERP29, SBDS, PCDHGA1, MIR4686,
LOC283299, CCDC148, ZNF248, MAGI1, ACSF2, HYAL2, FRAT1, EYA1, RNF207, MIR1293, TDRD3, ADPRS, PCDHGB4, MYEOV, FAM8A1, GFM2, RRP1, PISD, GSTA1, LOC100506368, MAT2B, EIF5B, OAT, RIPK2, NDST2,
MIR3194, SLC14A2, SNAR-A8, MIR130A, APOBEC3B, INTS14, MLH1, CRLF3, SARS2, LYN, C1QTNF8, ZNF664-RFLNA, EEF2, COPS7B, MGAT5B, ARHGAP27, PCNT, OLFML2A, C9orf50, SLC4A2, NDRG4, COL20A1, LINC00240, FAM241B, CNPY2,
MAPK1IP1L, ZFP42, TMTC2, ALKBH1, RPL7, GSG1L, ULK2, RPL32, KLHL42, HIF1AN, TAF6L, PIERCE1, SETBP1, RAPH1, JADE3, AHNAK, NUMB, PPM1H, PPP4R3B, CCDC90B, SOCS2, TRABD2A, MTX2, MIR4632, FAM168A,
LOC100506746, LINC00472, NOTUM, MIR3199-2, C2orf66, RANBP9, BRPF3, SIPA1L1, CCSER1, ARMC5, TOX3, MEST, CEP70, ENDOG, PIGC, ANAPC2, TPRA1, MARVELD3, KCNK6, RCCD1, CCNT2, RBL2, UQCC2, SNORA44, EI24,
ABCD4, TOP2A, TLR10, NSUN5P1, BDKRB1, MVD, PKN3, CIMAP3, KHNYN, LRCH1, PPIC, GDPD3, GBX1, PARP3, COX8A, ZMYND19, METTL25B, SYNM, VAMP4, TAS2R38, PHF24, UBE2F, HLA-E, SLC6A4, ZNF527,
FSTL4, WDR54, ZFP62, ASIC1, ELF5, EIF4EBP3, DCUN1D2, PWP1, NR1I3, MIR3196, NANOS2, KHSRP, MIB1, MARCHF7, RGS9, SLC16A5, TRAK2, FTX, NDUFB9, AK9, PIK3R1, DDIT4, OR1G1, PCDHGA6, MIR578,
GSTP1, WDR5, ARPC5L, ZSWIM7, SERPINA7, ZNF284, HUNK, GMPPA, SLIRP, SRPK3, BTF3, GDF6, SUGT1P3, H3C12, SFN, HAO2, PRMT7, NXN, ID4, CREM, TNFAIP3, PGLS, FGF1, LOC440117, IKZF2,
HOXA4, LOC100190940, TMEM131L, HPSE, CPNE2, CUX2, MECR, AREG, MARVELD2, RBM24, EIF3F, SLC1A2, DHX34, KBTBD3, SNAR-A12, RPL36AL, HOXA10-HOXA9, C8G, MIR4787, DAB1, LOC284837, RSAD1, SEMA6A, TSSK6, ARRDC1-AS1,
BRWD1, INTS3, SNORD96A, HSPA1L, MBTPS2, RHOT1, METTL21A, PEAR1, CCDC146, TLR3, BRSK2, YJU2, CYP26A1, TNFAIP1, INAVA, GAS1, CRELD1, FXN, RAD51C, CYB5A, IMP4, MTMR9LP, SMAD2, CENPV, PCDHB5,
GHRLOS, PRDX5, ING5, WBP2, CATSPERQ, RTN4RL2, CARD9, PRSS27, MIR3935, LOC100129520, PCBP2, MIR4763, ARL6IP6, SH2D4B, DCLRE1C, POC1A, CYCSP52, TINCR, RET, LARP1B, AGT, TPGS1, CUL5, INE1, HMMR,
MICAL3, SNORA78, NPPB, NME1, RAB12, HAUS5, BEND6, MFSD12, AP1S3, MIR1247, ABHD13, ABHD14A, ACER3, APMAP, RPL10, METTL6, DRC3, CEBPB, GSTA4, FADS1, CMPK1, CNNM4, MRPL54, C19orf12, GINS4,
PPIL6, YTHDF2, SNHG7, SOCS3, ERO1A, ZBTB26, GBX2, ZHX1, RSAD2, OSGEPL1, NEK8, UBC, ANKRD17, PPIP5K1, YLPM1, THEM4, PNISR, PF4V1, URGCP, CDC25B, VTI1B, NIFK, ALDH7A1, MYH7B, TMEM65,
EIF1B, SEMA3G, FAM193B, ANKLE1, KATNA1, POPDC1, FNTB, GDPGP1, GUSBP4, LYPD6B, ZNF566, SPHK1, SNAR-C4, ASAP2, MOB3A, ARPP19, HDAC3, ARL2, SAXO5, FAM221A, PACS1, SKI, FGF7, CAMK2D, PFDN4,
TMOD3, HMCN1, MIR4782, TSKS, CORO2A, GFI1B, ESRP2, KCTD8, USP42, PHOSPHO2-KLHL23, MAFG-AS1, NCOA3, GPRASP1, SEC13, CDYL2, ERMARD, ZNF100, PCM1, DOK2, TLCD1, MIR4513, JPH1, CEP43, HELQ, EOMES,
SLC9A7, ATM, SF3A3, UBE2Q1, ATP6V0A4, CMTM3, ABTB2, ASGR1, ZHX2, ADCY5, CCDC178, VEGFC, WASF1, MSI1, DUSP2, CTAG1A, TBC1D10A, RIOX2, ADGRG3, NOL9, MIR345, NPTX1, SLC2A10, LINC01963, FAM194C,
KLF8, OST4, ARB2A, NIPA2, USP51, ELOF1, PHF11, TMEM170A, SDF4, SLC25A40, SLC19A1, SLC14A1, MYO18A, FAM156A, TRPC4, PPP1R3B, LRP11, GIGYF1, KCNE1, MTREX, LCE1F, BRF2, CISH, SYT8, TYW3,
DOCK3, MIR153-1, AZGP1P1, SPATA2L, LHFPL7, MYH16, MIR4505, MT2A, RRBP1, MAGEH1, IL17RB, DOCK6, CHPT1, CGNL1, TMEM205, AGAP1, SYS1-DBNDD2, CBLL1, PLXDC2, FAM151B, SMPD4, TRIM45, ERI1, TSSK3, IRX2,
KMT5C, PRTFDC1, TLN1, GRPR, TGFBI, ZFP14, FRA10AC1, UBE4B, NANOS1, YAP1, IGSF10, TLE1, MIR129-1, GPALPP1, SSX5, TATDN1, CFL1P1, HSF2, FZD7, TRPV2, PPIA, H2BC10, POLM, NDUFB7, GLRX2,
ASB9P1, NWD2, CALCR, STC1, NCOR2, ARMH3, LOC100130987, N4BP2L2, ULBP1, SCARNA21, CCR5, SPATA31E1, PDZD9, LOC100287042, H3C2, TCAP, FAM133B, PCOTH, LOXHD1, CCNB2, EOLA2, GUCY1B1, ANXA7, MAP3K6, RFPL1,
AGO1, SHISA7, RUSC2, NTAN1, TMEM238, DMRT3, DSN1, MIR564, PSD3, RBPMS, NEDD4L, BRI3BP, ANKRD13B, PTPRT, NUFIP2, PLCB2, ZNF814, LOC728752, INSRR, EPCIP-AS1, FIGLA, PHETA2, RTL10, MIR3654, SLC26A5,
SCRIB, PPOX, CD209, SPATA6L, DCXR, TMED1, SMPDL3A, FAM107A, ZNF184, GRIK2, HYKK, RRM2, LTBP2, FCGR1BP, TMEM216, RAD51L3-RFFL, ZMIZ1, TIMM22, SLC35E4, CFAP77, PCSK1, CD47, ACOX1, FHIP2A, RNASE7,
PHF13, MIR770, PCIF1, CDCA8, COL22A1, MARF1, NEU1, PLEKHA8P1, LOC729966, MIR3940, FRMPD1, ETNK2, KIF27, LRRC49, OPCML, CORO2B, PKHD1, DOCK8-AS1, MICALL1, ELK4, TTLL7, UTP6, ABCB10, SNORA37, TSPAN16,
MED13, METTL23, FLJ45513, MAN2A2, CNOT10, LOC100507600, KDM5C, FLJ33534, TMEM63A, PSMD5, CEP350, UNC5B, TRIB2, GCG, ACOT4, LOC93432, LINC00486, VAMP2, ARF6, NIPAL1, MIEN1, ADAMTSL2, CPNE8, KLF6, MRPS2,
NCBP3, SEC31B, RGS6, SNAI2, FXR2, SAMD4A, SLC27A4, TRIO, MMP11, BICDL2, SNORA24, LCE3A, MIRLET7I, MIR409, ARHGAP29, HNF1A-AS1, JRK, VAV2, EMP2, MROH1, NDUFA6, ZNF785, INSM1, LCTL, ABCA2,
FIMP1, CREB5, ATP6V0E1, APLF, H3-3B, P2RY2, PSMC5, ODAPH, ESCO1, C16orf86, RPL39, ZNF133, ZNF525, IFT38, EEF1AKMT2, LOC100630923, MMGT1, VCF2, TRIM59, CCER1, PRKCE, TOMM22, RNF150, COL19A1, MRPS5,
MYO5A, MRPL10, MIR759, ARL3, ESRP1, SLC6A10P, IMMP2L, PENK, TRAM1, MAIP1, KLHL8, SNAR-A7, IMP3, PDXK, RTL5, MACROH2A2, ZRANB2, TNS2, PRKCA, STOML1, CADM2, ZNF607, URM1, PXMP2, MON1A,
BAIAP2L1, CCDC85B, TYSND1, GBE1, PTK2, TRIP10, SVIL, NFYA, RDH10, F2R, DHRS4-AS1, OTOP2, TLN2, THUMPD1, BPIFA2, ZFYVE9, CCPG1, CCZ1, SNX30, PLEKHJ1, NRBP1, RAB5IF, CD300LG, AFTPH, AJUBA,
H3C11, CHCHD6, EPHB6, PRKAA1, TOMM40L, SYN1, NPPA-AS1, POU2F2, MFSD8, SORT1, TAMM41, TAF1C, HACL1, GALNT4, ATAD1, MFAP3L, PPP1R3D, ERCC6L2-AS1, SOCS4, RAI1, ZFAND6, PSG3, L2HGDH, STT3B, INPP4A,
SLC2A13, MIR200C, NSUN5P2, ELOVL7, CARM1, DYNLL1, SERPINB1, ZFX, PFDN2, PSMF1, SAA1, PABPC1L, ZNF804A, NHS, PTP4A2, SAMD1, UFD1, SYPL1, IQGAP2, ORC5, LOC154449, DYNC1LI2, NDUFAF3, GPX8, MIR4695,
PFKL, CAMLG, BAD, QPCT, ZXDC, APCDD1, NPHS1, CAPRIN2, INPP1, SLC9C1, HLA-H, NFIL3, LOC100505622, GGT8P, PCDHGA3, CADM1, GNAI1, CCL16, SEMA3E, PDE11A, RCOR2, C2CD5, CCDC149, TTC28-AS1, KLRC4,
BLM, ERCC4, GPRC5A, C2CD3, VRK2, NFU1, NEK1, ENTPD6, DUSP12, DNAAF2, PPP1CB, ZNF341, BTBD17, CDC42SE2, DSE, MIR618, ARL2BP, PPARD, ZNF25, AGFG1, CRNDE, ST6GALNAC4, CYSRT1, P3H4, MBD5,
CCNL1, MIR3960, AHSA1, EML5, CCDC175, LOC389247, TMEM168, WWP1, CLIP1, FSIP2, ESPL1, ADAMTS3, LSR, GLIPR1L1, EPHB4, TELO2, SLC25A45, MIR622, MIR4801, CEP126, LOC100507501, TBX6, CDK5, RAB23, CRISPLD1,
DDX3X, ATOSA, CCDC6, PSMG4, LOC253044, DENND1C, PPIB, PVRIG, LRRC10B, ABHD14B, TP53INP2, SOD3, ZNF765, MIMS1, PARD3, XTBD1, ELMOD1, MIR141, EML6, ZCCHC9, NUDT17, OR10H4, PCDHA3, B3GNT2, MRPL16,
TSEN54, ALDH3A2, GABARAP, CDRT7, MYCN, RNF146, CITED2, CTXN1, PRR23B, MSRB3, F10, PPP1R9A, SOST, NPY6RP, GGNBP2, C1orf220, PLEKHA6, SNORA16A, GDF15, ATP12A, CHRNA5, P4HA1, LOC100130417, COX6A1, IL19,
DDHD2, PIGV, TYW5, SP9, POGK, FKBP7, NRG2, CRKL, AIPL1, PPIL1, SCGB2A2, SLC25A37, BCL11A, CNTN4, C9orf163, ZNF670-ZNF695, TCP11L2, RPS21, TMT1B, PLPP3, TMEM237, SNORD52, GCH1, SSH2, PERP,
ESRRA, SNAR-A1, MIF4GD, ZNF747, COL9A2, MIR520C, MIR2278, SRI, CALM2, KLHL15, ANKRD50, MAML3, RTCB, POLA1, PCDH7, NTAQ1, WFDC3, CDKN1C, RNF43, CDC37L1, ADPRM, IFITM2, KDM2B, PDK2, MIR3200,
SLC18A1, CDKN2D, TESK1, DCAF5, CBL, THADA, C10orf120, LOC286189, PDE1B, MASTL, EID2, KCND1, CTNND2, PLCB3, MEX3C, SOS1, MIR4500HG, TOM1L2, MIR636, KCNA2, SP1, H3C6, TARBP2, PUM2, TRIM16,
PIGH, STX10, TOB1, SOX11, SLC15A4, RRP8, MIR518C, GMFB, C1QL4, SDHA, VPS8, PCDH8, ZNF20, LIX1, COQ5, CSH2, MEF2D, HM13, C20orf203, TBC1D19, RHOQ, SETDB2, ISCU, LOC100505978, HSP90AB1,
ELOA2, LMBRD1, BMPER, ABCA3, SLC25A15, PYM1, TMEM50B, MAD2L2, METRN, DDX47, FOXD2, DDX60, SH3PXD2A, CAPNS1, WDR33, LOC100652770, UNKL, ERLIN1, SELENOT, MIR1323, FAM234A, TRIB1, MIR4739, SLC39A11, CIB2,
GATA6, MTHFD2, GPR27, LIAS, RAD21, IKBKE, GDE1, PCBP1-AS1, PAIP2, KAT2B, AVPI1, SNORA71D, SPOPL, SERPINE2, SQOR, MACROD2, CASKIN1, RBIS, OGFRL1, DDX55, PCYT1A, PARG, VPS37A, SRPK2, HDGFL3,
DGAT2, BTC, GNAS-AS1, PANK2, DPYSL3, SGF29, ARHGAP19, EFR3B, HSPB7, LONP1, LRFN2, FOXA3, STIM1, COX7B, UTP14C, ZFTA, MKX, ZNF438, DDX1, HNRNPLL, ZNF140, GALNT3, SMPD2, PCDHA6, USP48,
RASGRP2, SPATA2, PRDX4, ZNF829, CLN3, SLC30A9, IDH1, BTBD10, NMNAT3, MCF2L, ANXA11, RANGAP1, ANKRD18B, GALNTL6, SLC44A1, ERAP1, LINC01011, USF2, CAPN1, HOMER1, TAFA4, TRIM5, C12orf71, PAH, SPMIP8,
CCDC92, MIR4514, POLE, FOXS1, OR1L6, ACYP2, OR2A4, FYN, BZW1, SCRN2, SLC12A9, PCCB, PSENEN, AKIP1, PPP2CB, RP9P, WSCD1, PEX26, FAM66B, ASAP1-IT1, ZNF585B, ZNF684, MT1IP, ZNF324, C5orf22,
MAST1, TSPAN12, TMEM255B, AQP6, STING1, UBIAD1, ANKRD42, EXOSC8, MPND, CALHM5, SLC35B1, MED23, PPA1, NEBL, CCDC184, RMI1, NHSL2, RILP, PAWR, ANKRD39, PGBD2, USP22, LOC339803, LOC100507373, CC2D1B,
NUDT3, TBC1D2B, ETV1, MOGS, SH3BGRL3, ANKRD20A5P, SIPA1, GABPB2, MIR4290, CYP20A1, ERLIN2, ETS2, AIG1, PLEKHG6, OR3A4P, HSDL1, TTC39A, RO60, GTF3A, SUCO, RAN, AAMDC, WFDC9, UVSSA, HNRNPK,
PREB, NDST3, HCRTR2, NOL4, MCM3AP, UBXN2B, P2RY11, BHLHE40, GRB14, NFS1, DUSP14, CD300LB, EXD3, MTF1, STAT1, TEX19, PNP, ARID2, SNORA80B, GRM8, DPY19L1, PHAX, RPS19, UNC13B, ADORA1,
EIF4EBP1, FBXO38, LPAR1, CYB5R1, IGFBP4, LRIF1, TMBIM1, CFTR, IGSF9, UBXN4, KCNH6, HPCA, SPTLC2, GEM, RIGI, TMEM230, OTOR, CFAP126, NHSL3, GMIP, EPRS1, RANBP1, MYO7A, GGTA1P, EIF2B4,
CHN2, SKIC8, GPR37L1, MIR638, CFAP68, CPS1-IT1, VSIG10L, KIF20B, TFPI2, ARHGAP10, P4HA3, CEACAM1, LINC02875, RNU4ATAC, SLC2A4RG, RALGDS, LOC63930, LAMB2, CTDNEP1, TSHR, IDI1, CATSPER4, WASL, IRS4, SNAR-A3,
LOC100506023, DCP1B, KIF22, CCDC66, PROS1, USP43, ITGA3, MVB12A, ELL, AGRN, PVR, DKKL1, DOCK5, AATF, RHCG, FAM47E-STBD1, INO80D, ZDHHC5, OR13H1, ADAMTSL3, ATP6V0CP3, LRRC59, GTSE1, BCL7C, JMJD1C,
THRAP3, KDM2A, TNFAIP8L2-SCNM1, ZNF664, HLCS, SCAI, FGFBP2, MET, PSRC1, IL27RA, SAE1, OR4B1, SENP3, RUBCNL, SLC60A2, PSMC4, CC2D2B, MIR4792, TBX3, RIN2, TMEM123, TMCC3, TPD52L1, FKBP5, CTCF,
SNORD48, CDC40, AXIN1, SENP3-EIF4A1, TPST1, USP25, TGFA, AASDHPPT, XRN2, WWC2-AS2, ZNF337, ARCN1, PCGF5, ABCA17P, IFI35, KIF13A, SHTN1, RNU5D-1, MARK2, NNAT, STEAP2, CD14, GATA3, AGMAT, SNRPE,
MYO5B, FAM220A, WNT4, CCDC107, NTN4, LINC01588, SPEG, PDE3B, FOSB, PCBP1, IRF8, PLA2G4D, SLC7A7, HCG11, OSTF1, PPFIBP1, YJEFN3, RUVBL2, TMEM64, PLAGL1, CFAP52, DLG4, ROR1, DDX42, LINC03040,
C1GALT1, DGAT1, SGO2, HIPK2, RAPGEF3, LRRC71, SMG7-AS1, ITPR1, FAHD2B, GPRASP2, LOC100288748, MIR21, U2AF2, KIAA1143, IGSF11, TMEM185A, ID1, CDK20, THEM6, SRRM4, PLEKHA3, RAVER1, MBOAT1, CUL4A, RPLP0,
DNM1, H3-3A, VTRNA1-3, ASIP, FLT1, SAA2-SAA4, LOC389765, TMSB15A, RSBN1, REL, NUGGC, METTL8, IGFLR1, GRIA4, MIR152, AP1AR, ERBB2, SSBP2, MBD3, PRR5, SAMD4B, EFL1, M6PR, NCEH1, MST1P2,
CREG2, NMI, PFN2, SH3RF3, MRPS11, FBXO45, ARMC10, OR51I1, CCL13, OS9, SSNA1, TECTA, TTC19, NOTCH2NLA, VPS13A, CASKIN2, DEFB1, JMJD6, OC90, GUK1, CEACAM8, EID2B, JMJD8, CLUHP3, WDR89,
ZNF767P, LZTS2, GDF9, FBL, TRPC1, ZNF256, RNF144A, EXOC5, PSTK, CILK1, MIR449B, NUP205, CTR9, TFAP2C, FUCA1, HEBP2, METAP1, MORC4, SCGB2A1, TMEM97, SLFN5, POGLUT1, EPHB1, GYG1, TIGD6,
REPS1, PXN, CRABP2, BAIAP2, COBL, MARCHF5, PCGEM1, HEXB, MDN1, ABHD6, EPCAM, LOC648691, KCNB1, H4C5, ENOX1, HSD17B10, HSD17B7P2, SEC24B, GRWD1, ADM5, NHLRC2, NHERF1, ANKFY1, DESI1, FRS2,
TMEM213, LHX4, PKP2, LINC00254, C1QBP, CLN6, CIITA, FOCAD, GIMAP5, ZNF491, BEND3, CAAP1, LINC00102, SNX17, YPEL5, BIK, CTNNA2, MIR3131, FRAT2, NDUFA7, UBE2L6, BLVRB, VPS26A, MAFA, UBTD2,
TSPAN33, PRRC2C, ABCC1, TADA1, UGT2B17, LINC02914, HIVEP2, MAP2, ZEB1-AS1, ABCE1, SMCO4, RNASE1, GJA10, KIF15, CRH, LINC00160, GPLD1, LOC100130093, SEPTIN7, PSG9, NUDT7, GGACT, GSTZ1, ACADL, DLL4,
MEAK7, LETMD1, RAB11FIP1, FICD, NPRL2, KCNV1, MADD, EEF1G, PKHD1L1, ATP1B3, UTP25, SAA3P, GALNS, NRF1, WHAMM, MIR4740, CXCR1, CLCN2, CSTF2, HSDL2, DNER, MINDY3, PNRC2, TLCD3B, KIAA1549,
FMOD, RPL7L1, LOC150776, NAT2, RABEP2, RFESD, DACT1, CALCOCO2, FAM106A, TMEM141, LHB, UPF1, CHP1, SEPTIN2, SLC48A1, GLUD2, MRPL17, FLJ36777, ADAMTS7, KLRC4-KLRK1, KCTD3, MBNL3, SETD2, MYO1H, KCNK12,
SMIM3, LINC00229, MAT1A, LINC00574, DLX3, SULT2B1, SBF1, PPP2CA, MEGF11, CEACAM6, ATXN3, AMIGO3, MEPE, MIR4724, ZBTB11, STX3, NPFFR1, SRP9, PPARGC1B, ZKSCAN8, NR4A1, MRPS30, LOC100289561, ZBED11, SPAG8,
BATF2, CDC50CP, ARSA, SPP1, TK2, H2AC8, NHEJ1, FZD8, SYT7, LRRC58, FLT3LG, NANS, KIAA1549L, VKORC1, KCNN4, MIR3613, CDAN1, TMEM26, TBC1D20, C1RL-AS1, ZNF737, LDHD, PAX9, ARL4C, SMYD5,
REXO1, CNTNAP4, TJP1, ADAP1, VPS25, CSH1, PCDHGB5, ANK3, EXO1, ARHGAP24, DNPEP, SEMA4C, DZIP1L, TEX26, ABHD5, LRP5L, SGCZ, SATB2, ZBBX, BOLA3-DT, LINC01551, TRIM47, SLC5A10, MIR548W, WAS,
TTC13, RPL11, RNF17, SEPHS2, MIR4472-2, UGT2B15, DDX46, POLR3B, ZNF142, KRIT1, DSC2, HTR3B, CLOCK, COLCA1, ITGB4, IGFBP6, TFIP11, GPER1, NRGN, LRRC34, TYRO3, OXGR1, ABCD2, MACC1, PATZ1,
P3H2, C1orf53, AGAP2, CYB5D1, TUBGCP4, PRSS35, CDKL1, C1QL3, TGFB1I1, ST8SIA6, MIR3659, CDC73, SLC6A6, MIR101-2, XPO7, MINDY1, MAP6D1, REXO2, H3C10, PEAK1, HOXC6, ADNP, TBC1D7, PIGW, EPHA7,
TIGD1, RTEL1-TNFRSF6B, ZNF703, KANK2, PUDP, NDUFB10, ANAPC10, LRRC46, RBM15B, ZBTB7B, MIR4633, GALNT14, GPCPD1, ARHGAP5-AS1, SNORA14A, MIR3917, CFAP58, H1-10, PAK6-AS1, ISG20, FARP1, PTGDS, NFKBIE, MCIDAS, TIMCC,
ZC3H7A, PCDH12, SDF2L1, ATP7A, RANBP17, PPP1R3E, VBP1, NRXN2, LAPTM4B, PAF1, RGMB, CXorf58, HPCAL1, SPINK7, PCDHA9, LLGL2, DAGLA, RAB9A, SMG7, FAM66D, LRRC8C, SLC26A4, CCDC127, PRELID2, RERG,
ZNF836, LMX1B, PRADC1, USP15, FLNB, QTMAN, DCLK3, PRICKLE1, IL17REL, MYRIP, SLITRK6, DIRAS2, NEK5, SLC18B1, LINC02870, ZNF787, TOGARAM1, THOC3, KCNJ3, ATG13, JADE1, TACSTD2, LRRC20, HCN2, AP1B1P1,
ANKRD20A11P, TOR1AIP1, ZBTB21, MKS1, TAS1R1, CELSR3, MIR4520-2, GATAD2A, STAMBPL1, SEPTIN7P2, LDLRAD4, FGFR2, NUSAP1, PRSS56, NCOR1, ENC1, NIPSNAP3A, RIOK1, RHEBL1, PLCB1, GJC3, NUDT16L1, FBXO21, PHLDB1, MDP1,
LYPD6, MIR410, SLC12A5, H19, ANXA2P2, API5, TSLIG3C, HES5, NLE1, CCNO, ZNF7, ZNF584, C1orf50, OCIAD2, RPS28, CNOT7, TMPO, ITPK1, BTN2A3P, TYW2, EFCAB13, MEGF8, MAN1C1, DYRK3, SP5,
NR2F2, PYGL, CACNA1S, PDRG1, GID8, MIR92B, RALA, KPNA6, DAB2, HES4, TMEM14C, NOS1AP, ZNF462, HDAC2, TMEM185B, MTFP1, KCNT1, C17orf75, NTRK1, TIPARP-AS1, OLFML2B, TEDC1, MIR3622B, MIR942, EPB41L4B,
SLC5A5, INTS6L, NCCRP1, XPR1, SOFU1, ANKH, LOC285740, SLC10A3, ODR4, TMEM38B, PCBD2, HIGD1C, PLK4, PDCD6IP, COX7A2L, CERS1, IL15RA, DYSF, CARMIL1, IST1, ZDHHC6, KCNA7, MYL6, SNX3, PLD2,
LOC143188, TDRD7, ARHGAP42, FBXO11, MAGED1, CCNE2, WRNIP1, NDUFV1, RNU5E-1, H4C12, PRRT4, HYAL3, WFDC6, SUFU, CT45A5, ZNF439, KIFBP, ANKRD18A, UBALD1, COQ10A, ELOVL1, MXD3, SLC26A2, DLG5, TMEM82,
SIAH2, NAMPT, DDHD1, DEAF1, RLF, SMIM7, GH1, GABRB1, FRS3, CHEK2, TSC22D3, CREB3L4, NDUFB3, PRDM9, ELAC2, RTN4, PRLHR, VTN, RPL36, ABTB3, RAPGEF6, BECN1, CASP8, PCNP, KLHL29,
STAG1, ARHGAP22, OTUD1, CDC42EP2, TBC1D10B, NCOA4, ILK, BMERB1, SUSD6, MIR484, CNTN5, BPI, PKIG, ZC3H12C, MIR4690, BTBD7, ANO6, APOL5, MIR19A, WSCD2, TCAIM, SAMD13, C14orf119, ADRA2A, ACTL8,
RASGEF1A, PGR, PRAF2, PCDHGA10, MAP3K12, POLR3E, TMEM92, PRAME, ZNF219, NPC1, CHST11, NRBF2, HDAC10, CALCB, RETREG3, SRSF1, RCVRN, PHC3, SNAI1, REV1, RPS4X, USF3, LOC646938, BCAS4, CAVIN1,
RSRP1, MIR3939, ZC3H12A, GLIS2, LOC284950, H4C3, NTSR2, TMEM39A, HDAC7, CMSS1, AAA1, MAPK3, IBA57, DDX20, LIN7A, RFPL3, TTYH1, LRRC37A3, HSPA5, AKAP8L, ATG12, SURF2, CLDN9, LEMD1, CDC50B,
NRTN, CXADR, CNNM2, FAM227B, CFP, NIPAL3, CAMTA2, DLL3, NCK1, F5, LOC153684, LRRC61, KRT8P41, KCNH4, CDS2, TOM1L1, STK39, NT5C, IL20, ANKMY1, FKBP9P1, ONECUT1, KCTD11, ACSS1, DAPK2,
EPOP, IFNL2, PEDS1-UBE2V1, GBA2, NFKB2, ESM1, PTS, HSD17B1, C1orf141, MIR4781, GTF2IRD2, TM7SF2, PPM1J, PFKFB4, GPBAR1, MAN1A1, HEPACAM2, AK3, TMX1, SGPL1, LRRC4C, SLC9D1, TEN1, TMBIM6, EPB41L4A-AS1,
WDFY2, L3HYPDH, EIF3CL, IREB2
